# NONMMUG026283

Organism: Mus musculus
Source: miEAA, NPInter precursor

microRNAs (2):
mmu-mir-23b, mmu-mir-23a
